Organism: Caenorhabditis elegans
Source: WormBase development annotations

Genes expressed at this stage: WBPaper00040986 (56):
- alr-1 (Homeobox ARX homolog alr-1)
- ama-1 (DNA-directed RNA polymerase II subunit RPB1)
- attf-4 (AT hook-containing protein attf-4)
- C25D7.10 (TPT domain-containing protein)
- C50F7.5 (Basic proline-rich protein)
- cdc-5L (Cell division cycle 5-like protein)
- ceh-16 (Homeobox protein engrailed-like ceh-16)
- ceh-21 (Homeobox protein ceh-21)
- ceh-41 (Homeobox domain-containing protein)
- ceh-43 (Homeobox domain-containing protein;Homeobox protein ceh-43)
- ceh-6 (Homeobox protein ceh-6)
- cep-1 (Transcription factor cep-1)
- cnd-1 (Neurogenic differentiation factor 1)
- dhhc-10 (Palmitoyltransferase)
- die-1 (C2H2-type domain-containing protein)
- dsl-1 (Delta-like protein dsl-1)
- egl-27 (Egg-laying defective protein 27;GATA-type domain-containing protein)
- egl-5 (Homeobox protein egl-5)
- elt-1 (GATA-type domain-containing protein;Transcription factor elt-1)
- elt-6 (Transcription factor elt-6)
- eor-1 (C2H2-type domain-containing protein;Zinc finger protein)
- F21D5.9 (C2H2-type domain-containing protein)
- fkh-4 (Forkhead box protein fkh-4)
- gadr-1 (pseudo)
- ges-1 (Gut esterase 1)
- glp-1 (glp-1/Notch intracellular domain)
- lin-26 (Transcription factor lin-26)
- lin-39 (Homeobox protein lin-39)
- lsy-27 (Zinc finger protein lsy-27)
- mab-5 (Homeobox protein mab-5)
- madf-10 (MADF domain-containing protein)
- mnm-2 (Zinc finger protein mnm-2)
- moe-3 (CCCH-type zinc finger protein moe-3)
- myrf-2 (Myelin regulatory factor homolog 2, N-terminal)
- nfyb-1 (Nuclear transcription factor Y subunit nfyb-1)
- nhr-171 (Nuclear receptor domain-containing protein)
- nhr-23 (Nuclear hormone receptor family member nhr-23)
- nhr-25 (Nuclear hormone receptor family member nhr-25)
- nhr-49 (NR LBD domain-containing protein;Nuclear hormone receptor family member nhr-49)
- nhr-68 (NR LBD domain-containing protein;Nuclear hormone receptor family member nhr-68)
- nhr-69 (Nuclear hormone receptor family member nhr-69)
- pal-1 (Homeobox protein pal-1)
- pgp-3 (Multidrug resistance protein pgp-3)
- pha-4 (Defective pharyngeal development protein 4)
- R144.3 (C2H2-type domain-containing protein)
- rad-54.L2 (Helicase ARIP4;Helicase ATP-binding domain-containing protein)
- rbm-26 (C3H1-type domain-containing protein;RRM domain-containing protein)
- saeg-2 (Suppressor of activated egl-4 protein 2)
- sdz-28 (BTB domain-containing protein)
- sup-37 (C2H2-type domain-containing protein)
- swsn-7 (ARID domain-containing protein;SWI/SNF chromatin remodeling complex subunit swsn-7)
- tbx-8 (T-box transcription factor tbx-8)
- tps-2 (Alpha,alpha-trehalose-phosphate synthase;Trehalose-6-phosphate phosphatase C-terminal domain-containing protein)
- ttx-3 (LIM/homeobox protein ttx-3)
- unc-130 (Forkhead box protein unc-130)
- zip-8 (bZIP transcription factor 8)

Life stage: 402 min post first-cleavage Ce
The time period encompassing the 402nd minute post first cleavage at 20 Centigrade with respect to Sulston's lineage tree.
Identifier: WBls:0000513
Parent terms: is a occurrent; is a C. elegans life stage occurring during comma embryo; part of comma embryo Ce
